Organism: Homo sapiens
Source: miEAA, GO Annotations indirect mature

microRNAs (271):
hsa-let-7e-5p, hsa-miR-1-3p, hsa-miR-103a-3p, hsa-miR-107, hsa-miR-10a-5p, hsa-miR-1185-5p, hsa-miR-1199-3p, hsa-miR-1224-3p, hsa-miR-1224-5p, hsa-miR-1226-5p, hsa-miR-1229-3p, hsa-miR-1236-3p, hsa-miR-1238-3p, hsa-miR-124-3p, hsa-miR-124-5p, hsa-miR-125b-5p, hsa-miR-1264, hsa-miR-1272, hsa-miR-1273h-3p, hsa-miR-1277-5p, hsa-miR-129-5p, hsa-miR-1304-5p, hsa-miR-130b-5p, hsa-miR-1322, hsa-miR-1343-5p,
hsa-miR-137-3p, hsa-miR-142-3p, hsa-miR-142-5p, hsa-miR-145-5p, hsa-miR-1470, hsa-miR-147a, hsa-miR-147b-3p, hsa-miR-148b-3p, hsa-miR-149-5p, hsa-miR-15a-5p, hsa-miR-15b-5p, hsa-miR-16-2-3p, hsa-miR-16-5p, hsa-miR-181a-2-3p, hsa-miR-181a-5p, hsa-miR-181b-2-3p, hsa-miR-181b-3p, hsa-miR-185-3p, hsa-miR-185-5p, hsa-miR-188-3p, hsa-miR-188-5p, hsa-miR-190a-3p, hsa-miR-1914-3p, hsa-miR-192-5p, hsa-miR-195-3p,
hsa-miR-195-5p, hsa-miR-1972, hsa-miR-204-5p, hsa-miR-210-3p, hsa-miR-211-5p, hsa-miR-2115-5p, hsa-miR-212-3p, hsa-miR-215-5p, hsa-miR-218-1-3p, hsa-miR-222-3p, hsa-miR-23a-5p, hsa-miR-23b-5p, hsa-miR-2467-3p, hsa-miR-26b-5p, hsa-miR-2909, hsa-miR-296-3p, hsa-miR-29a-3p, hsa-miR-3150a-3p, hsa-miR-3150b-3p, hsa-miR-3166, hsa-miR-3167, hsa-miR-3175, hsa-miR-3184-5p, hsa-miR-320a-3p, hsa-miR-328-3p,
hsa-miR-329-3p, hsa-miR-330-3p, hsa-miR-335-3p, hsa-miR-335-5p, hsa-miR-340-5p, hsa-miR-3605-5p, hsa-miR-3613-3p, hsa-miR-362-3p, hsa-miR-3622a-3p, hsa-miR-3622b-3p, hsa-miR-3679-5p, hsa-miR-369-3p, hsa-miR-3692-3p, hsa-miR-370-5p, hsa-miR-371a-5p, hsa-miR-371b-5p, hsa-miR-372-5p, hsa-miR-373-5p, hsa-miR-374a-5p, hsa-miR-374b-3p, hsa-miR-374b-5p, hsa-miR-3907, hsa-miR-3911, hsa-miR-3915, hsa-miR-3919,
hsa-miR-3925-3p, hsa-miR-3936, hsa-miR-3938, hsa-miR-3940-5p, hsa-miR-3941, hsa-miR-3974, hsa-miR-423-5p, hsa-miR-424-5p, hsa-miR-4254, hsa-miR-4264, hsa-miR-4275, hsa-miR-4277, hsa-miR-4287, hsa-miR-4291, hsa-miR-4306, hsa-miR-4308, hsa-miR-4323, hsa-miR-4330, hsa-miR-4420, hsa-miR-4422, hsa-miR-4433b-3p, hsa-miR-4455, hsa-miR-4457, hsa-miR-4469, hsa-miR-4494,
hsa-miR-4496, hsa-miR-4507, hsa-miR-452-3p, hsa-miR-4524a-5p, hsa-miR-4524b-5p, hsa-miR-4539, hsa-miR-4635, hsa-miR-4639-3p, hsa-miR-4644, hsa-miR-4645-5p, hsa-miR-4650-5p, hsa-miR-466, hsa-miR-4667-3p, hsa-miR-4668-5p, hsa-miR-4672, hsa-miR-4673, hsa-miR-4675, hsa-miR-4685-3p, hsa-miR-4687-5p, hsa-miR-4689, hsa-miR-4691-5p, hsa-miR-4724-5p, hsa-miR-4741, hsa-miR-4753-3p, hsa-miR-4756-3p,
hsa-miR-4758-3p, hsa-miR-4768-5p, hsa-miR-4771, hsa-miR-4784, hsa-miR-4789-3p, hsa-miR-4789-5p, hsa-miR-484, hsa-miR-487a-3p, hsa-miR-490-3p, hsa-miR-491-5p, hsa-miR-497-3p, hsa-miR-497-5p, hsa-miR-499b-5p, hsa-miR-5011-5p, hsa-miR-511-5p, hsa-miR-515-5p, hsa-miR-516a-3p, hsa-miR-516b-3p, hsa-miR-518f-3p, hsa-miR-5193, hsa-miR-5194, hsa-miR-5195-3p, hsa-miR-519c-3p, hsa-miR-519d-5p, hsa-miR-519e-5p,
hsa-miR-520h, hsa-miR-532-3p, hsa-miR-545-3p, hsa-miR-548ae-3p, hsa-miR-548ah-3p, hsa-miR-548aj-3p, hsa-miR-548am-3p, hsa-miR-548aq-3p, hsa-miR-548e-5p, hsa-miR-548j-3p, hsa-miR-548x-3p, hsa-miR-5582-3p, hsa-miR-5584-3p, hsa-miR-5590-3p, hsa-miR-5692b, hsa-miR-5692c, hsa-miR-5695, hsa-miR-574-5p, hsa-miR-578, hsa-miR-581, hsa-miR-603, hsa-miR-607, hsa-miR-610, hsa-miR-615-3p, hsa-miR-616-5p,
hsa-miR-622, hsa-miR-634, hsa-miR-640, hsa-miR-642a-5p, hsa-miR-644a, hsa-miR-6510-5p, hsa-miR-659-5p, hsa-miR-660-3p, hsa-miR-670-3p, hsa-miR-670-5p, hsa-miR-6731-5p, hsa-miR-6734-3p, hsa-miR-6734-5p, hsa-miR-6738-5p, hsa-miR-6748-5p, hsa-miR-6749-3p, hsa-miR-6752-3p, hsa-miR-6758-5p, hsa-miR-6759-5p, hsa-miR-676-5p, hsa-miR-6763-5p, hsa-miR-6765-3p, hsa-miR-6768-5p, hsa-miR-6778-3p, hsa-miR-6780a-3p,
hsa-miR-6791-3p, hsa-miR-6792-3p, hsa-miR-6793-5p, hsa-miR-6805-5p, hsa-miR-6809-3p, hsa-miR-6818-5p, hsa-miR-6820-5p, hsa-miR-6825-5p, hsa-miR-6829-3p, hsa-miR-6832-3p, hsa-miR-6833-3p, hsa-miR-6834-5p, hsa-miR-6836-3p, hsa-miR-6838-5p, hsa-miR-6839-3p, hsa-miR-6846-5p, hsa-miR-6848-5p, hsa-miR-6856-3p, hsa-miR-6856-5p, hsa-miR-6858-5p, hsa-miR-6867-3p, hsa-miR-6873-3p, hsa-miR-6881-3p, hsa-miR-6882-3p, hsa-miR-6887-3p,
hsa-miR-7-5p, hsa-miR-7111-3p, hsa-miR-7113-3p, hsa-miR-7158-3p, hsa-miR-7162-5p, hsa-miR-766-3p, hsa-miR-8065, hsa-miR-8085, hsa-miR-8485, hsa-miR-873-3p, hsa-miR-874-5p, hsa-miR-876-5p, hsa-miR-877-3p, hsa-miR-889-3p, hsa-miR-9-5p, hsa-miR-92b-3p, hsa-miR-93-5p, hsa-miR-933, hsa-miR-935, hsa-miR-939-5p, hsa-miR-98-5p

microRNA set: organic anion transmembrane transporter activity (GO:0008514)
